Gene list: Gastroparesis
Species: Homo sapiens
Database: Enrichr library DisGeNET
Set type: genes associated with a disease
Resource: https://www.disgenet.org

Genes (13):
AK6, ATP7A, FAS, GABPA, HMOX1, MLIP, MLN, NFE2L2, NOS1, POLG, TMEM70, TWNK, TYMP
